microRNA set: NONHSAG053894
Species: Homo sapiens
Database: miEAA, NPInter mature

microRNAs (41):
hsa-miR-106a-3p hsa-miR-106b-3p hsa-miR-1224-3p hsa-miR-129-5p hsa-miR-130a-3p hsa-miR-135b-5p hsa-miR-140-3p hsa-miR-154-3p hsa-miR-20b-3p hsa-miR-212-5p hsa-miR-214-5p hsa-miR-216a-3p hsa-miR-218-1-3p hsa-miR-219a-5p hsa-miR-221-3p hsa-miR-23a-3p hsa-miR-23b-3p hsa-miR-23c hsa-miR-28-3p hsa-miR-296-3p hsa-miR-302b-3p hsa-miR-302d-3p hsa-miR-3139 hsa-miR-361-3p hsa-miR-365a-3p
hsa-miR-365b-3p hsa-miR-370-3p hsa-miR-374c-5p hsa-miR-379-3p hsa-miR-382-5p hsa-miR-409-5p hsa-miR-455-3p hsa-miR-485-3p hsa-miR-506-3p hsa-miR-519d-3p hsa-miR-526b-3p hsa-miR-532-3p hsa-miR-655-3p hsa-miR-6884-5p hsa-miR-708-3p hsa-miR-93-3p
